Gene list: HP_PROLONGED_WHOLE_BLOOD_CLOTTING_TIME
Species: Homo sapiens
Database: MSigDB 2026.2.Hs, Human Phenotype Ontology
Description: Prolonged whole-blood clotting time. An abnormal prolongation (delay) in the time required by whole blood to produce a visible clot. [https://orcid.org/0000-0002-0736-9199]
Exact source: HP:0005542

Members (5):
- F12 (coagulation factor XII)
- F5 (coagulation factor V)
- F9 (coagulation factor IX)
- PSKH1 (protein serine kinase H1)
- VWF (von Willebrand factor)
